# PMC9978757-bmjmed-2022-000157supp002.xlsx-ST11 - MR With Genome-Wide Inst-Exposure NR3C2

Organism: Homo sapiens
Source: Enrichr library Rummagene transcription factors
Set type: gene sets mined from supplementary tables of open-access papers
Resource: https://rummagene.com/

Genes (21):
CXCL3 IL10 IL17A IL4 TNFSF10 CCL27 CSF1 HGF KITLG CXCL9 IL18 IL13 CCL5 CCL2 IL5 CXCL2 CXCL1 IL7 MIF IL16 VEGFA

Study: PMC9978757
